KCNK17 (Homo sapiens): relations recorded in curated interaction databases

KCNK17 interacts with VKORC1 (BioGRID) [PMID 21103663].